lipid exchange activity
Bos taurus, Gene Ontology annotations

Enables the transfer of a specific lipid molecule from one membrane to another, coupled with the simultaneous counter-transfer of a different lipid molecule in the opposite direction.

Identifier: GO:7770011
Parent terms: is a lipid transfer activity
Child terms with annotated genes: phosphatidylserine-phosphatidylinositol-4-phosphate exchange activity (2)
Aspect: molecular function
Evidence codes: IEA electronic annotation

Genes annotated directly (1):
- OSBPL3 (oxysterol binding protein like 3): enables, IEA

Further genes annotated to more specific terms (2):
OSBPL5, OSBPL10
